Organism: Homo sapiens
Source: miEAA, GO Annotations indirect mature

microRNAs (1):
hsa-miR-26b-5p

microRNA set: RNA polymerase I assembly (GO:1990113)
